# Twf1

Organism: Mus musculus
Source: miEAA, miRTarBase mature

microRNAs (2):
mmu-miR-30a-5p, mmu-miR-30c-5p
